CSF Proteomics
Homo sapiens, Enrichr library Enrichr Users Contributed Lists 2020

Set type: gene lists contributed by users
Resource: https://maayanlab.cloud/Enrichr

Genes (1159):
A1BG, A2M, ABCA12, ABHD14A, ABHD14B, ACACA, ACAN, ACHE, ACLY, ACP1, ACTB, ACTBL2, ACTC1, ACTN1, ACYP2, ADAM10, ADAM11, ADAM22, ADAM9, ADAMDEC1, ADAMTS1, ADD1, ADD2, ADGRB1, ADGRB2,
ADGRL1, ADGRL3, ADH1A, ADH1B, ADH1C, ADH5, ADSL, AEBP1, AFM, AGA, AGRN, AGT, AHCY, AHNAK, AHSG, AHSP, AK1, ALAD, ALB, ALCAM, ALDH16A1, ALDH1A1, ALDOA, ALDOC, AMBP,
AMY1A, AMY1B, AMY1C, AMY2A, AMY2B, ANG, ANGPTL2, ANGPTL7, ANK1, ANXA1, ANXA2, ANXA2P2, AP2B1, APCS, APEH, APLP1, APLP2, APOA1, APOA2, APOA4, APOB, APOC1, APOC2, APOC3, APOD,
APOE, APOH, APOL1, APOL2, APOM, APP, ARF3, ARG1, ARHGDIA, ARHGDIB, ARMH4, ART3, ASAH1, ASL, ASPH, ATIC, ATP5F1A, ATP5F1B, ATP6AP1, ATP6AP2, ATRN, AXL, AZGP1, B2M, B3GNT2,
B4GALT1, B4GAT1, BASP1, BCAM, BCAN, BCHE, BGN, BLMH, BLVRA, BLVRB, BMP1, BOLA2, BOLA2B, BPGM, BSG, BTD, C1QA, C1QB, C1QC, C1QTNF1, C1QTNF4, C1QTNF5, C1R, C1RL, C1S,
C2, C3, C4A, C4B, C4BPA, C4B_2, C5, C6, C7, C8A, C8B, C8G, C9, CA1, CA10, CA11, CA2, CA3, CA4, CACNA2D1, CACNA2D2, CADM1, CADM2, CADM3, CADM4,
CALB1, CALM2, CALML3, CALML5, CALR, CAMK2A, CAMK2B, CAND1, CANT1, CAPN1, CAPNS1, CAPZB, CARHSP1, CASP14, CAST, CAT, CBLN1, CBLN3, CBR1, CCDC126, CCDC141, CCK, CCN3, CCS, CCT2,
CCT3, CCT4, CCT5, CCT7, CCT8, CD14, CD163, CD200, CD248, CD44, CD55, CD59, CD5L, CD81, CD9, CD99L2, CDH11, CDH13, CDH15, CDH2, CDH4, CDH5, CDH6, CDH8, CDK10,
CDON, CDSN, CELSR2, CFD, CFH, CFHR1, CFHR2, CFI, CFL1, CGREF1, CHAD, CHGA, CHGB, CHI3L1, CHL1, CHRD, CHRDL1, CHST10, CILP, CLEC11A, CLEC3B, CLIC1, CLN3, CLN5, CLSTN1,
CLSTN3, CLTC, CLU, CNDP1, CNTFR, CNTN1, CNTN2, CNTN3, CNTN4, CNTN6, CNTNAP2, CNTNAP4, COCH, COL12A1, COL15A1, COL18A1, COL1A1, COL1A2, COL3A1, COL4A1, COL4A2, COL6A1, COL6A2, COL6A3, COLEC12,
CORO1A, COTL1, CP, CPB2, CPE, CPN1, CPN2, CPQ, CPVL, CRABP1, CREG1, CRELD1, CRTAC1, CRYAB, CSF1, CSF1R, CSPG4, CSPG5, CST3, CST6, CSTA, CTBS, CTSA, CTSB, CTSC,
CTSD, CTSF, CTSG, CTSH, CTSK, CTSL, CTSO, CTSV, CTSZ, CUTA, CXCL12, CXCL16, CYB5A, CYCS, CYTL1, DAG1, DBI, DCC, DCN, DDAH1, DDI2, DDT, DDTL, DDX41, DEFA5,
DIPK1C, DKK3, DLST, DMTN, DNAJC3, DNER, DNPH1, DPP6, DPP7, DSC1, DSC2, DSC3, DSG1, DSG4, DSP, DYNLL2, ECM1, ECM2, EEF1A1, EEF1A1P5, EFCAB14, EFEMP1, EFEMP2, EFNA1, EFNB2,
EIF4E, EIF5A, EIF5AL1, ELANE, ELF1, ELN, ENDOD1, ENO1, ENO2, ENPP2, ENPP5, EPB41, EPB42, EPDR1, EPHA10, EPHA4, EPHA5, EPHB2, EPX, ERP44, ESD, ETFB, EXTL2, F10, F12,
F13A1, F13B, F2, F5, F9, FABP5, FABP5P3, FAH, FAM3C, FAT2, FBLN1, FBLN2, FBLN5, FBLN7, FBN1, FBXO7, FCGBP, FCGR3A, FCGR3B, FCRL3, FCRL5, FETUB, FGA, FGB, FGFR1,
FGFR2, FGG, FGL2, FKBP1A, FKBP1C, FLG2, FLNA, FMOD, FN1, FN3K, FOLR2, FOLR3, FRRS1L, FRZB, FSCN1, FSTL1, FSTL3, FSTL4, FSTL5, FUCA1, FUCA2, FYCO1, GAA, GABARAPL2, GALE,
GALNT10, GALNT2, GALNT6, GALNT7, GANAB, GAP43, GAPDH, GAS6, GASK1A, GASK1B, GC, GCC2, GCLC, GCLM, GDA, GDI2, GFRA2, GGCT, GGH, GLDN, GLO1, GLOD4, GLRX, GM2A, GMFB,
GMPR, GNPTG, GNS, GOLIM4, GOLM1, GOT1, GOT2, GPC1, GPLD1, GPNMB, GPR37, GPX1, GPX3, GRIA4, GSN, GSR, GSTM1, GSTM5, GSTO1, GSTP1, GYPA, GYPB, GYPC, GYPE, H1-3,
H2BC18, H3-3A, H3-5, H4C1, H4C11, H4C12, H4C13, H4C14, H4C15, H4C16, H4C2, H4C3, H4C4, H4C5, H4C6, H4C8, H4C9, HABP2, HAGH, HAPLN4, HBA1, HBA2, HBB, HBD, HBE1,
HBG1, HBG2, HBQ1, HBZ, HEBP1, HEXA, HEXB, HINT1, HMBS, HP, HPR, HPRT1, HPS1, HPX, HRG, HRNR, HS6ST3, HSP90AA1, HSP90AA4P, HSP90B1, HSP90B2P, HSPA1B, HSPA5, HSPA8, HSPB1,
HSPG2, HTRA1, HYOU1, ICAM2, ICAM5, ICOSLG, IDH1, IDS, IFI30, IGF2, IGFALS, IGFBP2, IGFBP3, IGFBP4, IGFBP5, IGFBP6, IGFBP7, IGHA1, IGHA2, IGHD, IGHG1, IGHG2, IGHG3, IGHG4, IGHM,
IGHV1-18, IGHV1-2, IGHV1-24, IGHV1-3, IGHV1-38-4, IGHV1-45, IGHV1-46, IGHV1-58, IGHV1-69, IGHV1-69-2, IGHV1-69D, IGHV1-8, IGHV1OR15-1, IGHV1OR15-9, IGHV1OR21-1, IGHV2-26, IGHV3-11, IGHV3-13, IGHV3-15, IGHV3-16, IGHV3-20, IGHV3-21, IGHV3-23, IGHV3-30, IGHV3-30-3,
IGHV3-30-5, IGHV3-33, IGHV3-35, IGHV3-43, IGHV3-48, IGHV3-53, IGHV3-64, IGHV3-64D, IGHV3-66, IGHV3-72, IGHV3-73, IGHV3-74, IGHV3-9, IGHV3OR16-10, IGHV3OR16-17, IGHV3OR16-8, IGHV6-1, IGKC, IGKV1-12, IGKV1-33, IGKV1-8, IGKV1D-33, IGKV1D-43, IGKV1D-8, IGKV1OR2-108,
IGKV2-24, IGKV2-28, IGKV2-29, IGKV2-30, IGKV2-40, IGKV2D-24, IGKV2D-26, IGKV2D-28, IGKV2D-29, IGKV2D-30, IGKV2D-40, IGKV3-11, IGKV3-15, IGKV3-20, IGKV3-7, IGKV3D-11, IGKV3D-15, IGKV3D-20, IGKV3D-7, IGKV3OR2-268, IGKV4-1, IGKV6D-41, IGLC2, IGLC3, IGLC6,
IGLL1, IGLL5, IGLON5, IGSF1, IGSF21, IGSF8, IL18BP, IL6ST, INPPL1, IRX5, ISLR, ITIH1, ITIH2, ITIH3, ITIH4, ITIH5, ITM2B, ITM2C, JAM2, JCHAIN, JUP, KATNAL2, KCNB2, KIAA0319, KIAA0319L,
KIAA1549L, KIAA1958, KIT, KLK11, KLK6, KLKB1, KNG1, KPNB1, KPRP, KRT1, KRT10, KRT13, KRT14, KRT16, KRT17, KRT2, KRT27, KRT32, KRT33A, KRT35, KRT36, KRT39, KRT4, KRT40, KRT5,
KRT6A, KRT6B, KRT6C, KRT71, KRT72, KRT73, KRT77, KRT78, KRT80, KRT82, KRT84, KRT85, KRT86, KRT9, KRTAP3-1, L1CAM, LAMB1, LAMC1, LAMP1, LAMP2, LAP3, LBP, LBX2, LCAT, LCP1,
LDHA, LDHB, LFNG, LGALS1, LGALS3, LGALS3BP, LGALS7, LGALS7B, LGMN, LHPP, LINGO1, LMAN1, LMAN2, LRG1, LRP1, LRP11, LRRC15, LRRC4B, LSAMP, LSM2, LTBP2, LTBP4, LTF, LUM, LXN,
LY6H, LY86, LYNX1, LYNX1-SLURP2, LYVE1, LYZ, MAG, MAMDC4, MAN1A1, MAN1B1, MAN1C1, MAN2A1, MAN2A2, MANBA, MAPK8IP2, MARCKS, MASP1, MAT2A, MCAM, MDH1, MEGF10, MEGF8, MFAP4, MFGE8, MFRP,
MGAT1, MGAT2, MGP, MIA, MIA3, MICOS10-NBL1, MIF, MINDY4B, MINPP1, MMP14, MMP2, MMRN2, MOG, MORC1, MPO, MPP1, MPST, MSH5, MSN, MST1, MST1L, MSTN, MTPN, MYDGF, MYH7,
MYH9, MYL6, NAGLU, NAPRT, NBL1, NCAM1, NCAM2, NCAN, NDRG2, NEB, NEBL, NECTIN1, NEDD8, NEGR1, NELL2, NENF, NEO1, NEU1, NFASC, NID1, NID2, NLGN1, NMD3, NME1, NME1-NME2,
NME2, NME2P1, NPC2, NPDC1, NPEPPS, NPTX1, NPTX2, NPTXR, NRCAM, NRGN, NRN1, NRP1, NRXN1, NRXN2, NRXN3, NTM, NTNG1, NTRK2, NUCB1, NUCB2, NUTF2, OAF, OGN, OLFM1, OLFM2,
OLFML3, OMD, OMG, OPCML, ORM1, ORM2, PAFAH1B2, PAFAH1B3, PAICS, PAM, PAPLN, PARK7, PCDH1, PCDH17, PCDH7, PCDH8, PCDHAC2, PCDHGC5, PCMT1, PCOLCE, PCP4, PCSK1, PCSK1N, PCSK2, PCSK9,
PDGFA, PDGFB, PDGFRB, PDIA3, PDYN, PEBP1, PEBP4, PENK, PF4, PF4V1, PFN1, PGAM1, PGAM4, PGD, PGK1, PGLYRP2, PGM2, PI16, PIGR, PIK3IP1, PIP, PIP4K2A, PITHD1, PKLR, PKM,
PKP1, PLD3, PLD4, PLG, PLOD3, PLRG1, PLTP, PLXDC1, PLXDC2, PLXNB2, PNP, PNPLA8, PODXL2, POMGNT1, PON1, PPBP, PPIA, PPIB, PPIC, PPP2R1A, PPT1, PRCP, PRDX1, PRDX2, PRDX6,
PRELP, PRG4, PRKCSH, PRNP, PROC, PROCR, PROS1, PRPS1, PRRC2C, PRRT3, PRSS1, PRSS2, PRSS3, PRSS3P2, PRTN3, PSAP, PSAT1, PSMA1, PSMA2, PSMA4, PSMA5, PSMA6, PSMA7, PSMB1, PSMB2,
PSMB4, PSMB5, PSMB6, PSMC2, PSMD13, PSMD2, PSMD5, PSMD9, PSME1, PSME2, PSMF1, PTGDS, PTN, PTPA, PTPRD, PTPRF, PTPRG, PTPRN, PTPRN2, PTPRR, PTPRS, PTPRZ1, PVR, QDPR, QPCT,
QSOX1, RAB8A, RAB8B, RAD21, RAD23A, RAN, RANBP1, RAP1B, RAP1BL, RARRES2, RBP4, RELN, RGMA, RGMB, RIPOR3, RNASE1, RNASE2, RNASE3, RNASE4, RNASE6, RNASET2, RNH1, ROBO1, ROBO2, RPE,
RPEL1, RPIA, RPS27A, RPS6KA6, RTN4R, RTN4RL2, RUNDC3A, S100A3, S100A4, S100A6, S100A7, S100A7A, S100A7P3, S100A8, S100A9, S100B, SAA1, SAA2, SAA4, SBSN, SCG2, SCG3, SCG5, SCN3B, SCRG1,
SDF4, SECTM1, SELENBP1, SELENOM, SELENOP, SELL, SEMA3G, SEMA4B, SEMA6D, SEMA7A, SEMG1, SEMG2, SERPINA1, SERPINA10, SERPINA3, SERPINA5, SERPINA6, SERPINA7, SERPINB12, SERPINB6, SERPINC1, SERPIND1, SERPINE2, SERPINF1, SERPINF2,
SERPING1, SERPINI1, SETD1B, SEZ6, SEZ6L, SEZ6L2, SFN, SFRP4, SGCE, SH3BGRL, SH3BGRL3, SHBG, SHISA6, SHROOM3, SIAE, SIL1, SIRPA, SKIL, SKP1, SLC2A1, SLC35E2A, SLC35E2B, SLC39A10, SLC39A12, SLC3A2,
SLC4A1, SLC5A5, SLC8A1, SLIT1, SLITRK1, SLITRK5, SNCA, SNED1, SOD1, SOD2, SOD3, SORCS3, SORL1, SP5, SPARC, SPARCL1, SPINT2, SPOCK1, SPOCK2, SPOCK3, SPON1, SPON2, SPP1, SPRN, SPRR1B,
SPTA1, SPTB, SRI, SRPX, SSC5D, SSH2, SST, ST13, ST13P4, ST13P5, ST6GAL2, ST8SIA3, STC2, STIP1, STOM, STOML3, SUSD5, TAFA5, TAGLN, TAGLN2, TALDO1, TARS3, TATDN1, TBCA, TCN2,
TCP1, TF, TFRC, TGFBI, TGFBR3, TGM2, TGM3, TGOLN2, THBS1, THBS2, THBS4, THY1, TIMP1, TIMP2, TINAGL1, TK2, TKT, TLN1, TMEM132A, TMEM132D, TMEM198, TMF1, TMOD1, TMSB4X, TNFRSF21,
TNR, TNXA, TNXB, TOR3A, TPI1, TPM1, TPM3, TPP1, TREM2, TRPC4, TTR, TUBA1B, TUBB4B, TWSG1, TXN, TXNDC17, TXNL1, TYRO3, UBA1, UBE2L3, UBE2L5, UBE2N, UBE2NL, UBE2O, UCHL3,
UMOD, UNC5C, UROD, USP14, USP15, USP5, VASN, VCAM1, VCAN, VCL, VCP, VGF, VIM, VSIG4, VSIG8, VSTM2A, VSTM2B, VTN, VWF, WBP2, WDR44, WDR91, WFDC1, WFDC3, WFIKKN2,
XXYLT1, YOD1, YWHAB, YWHAE, YWHAG, YWHAH, YWHAQ, YWHAZ, ZP2
